Organism: Saccharomyces cerevisiae S288C
Source: Gene Ontology annotations
Aspect: biological process
Evidence codes: IBA biological aspect of ancestor; IDA direct assay; IGI genetic interaction; IMP mutant phenotype; IPI physical interaction

Genes annotated directly (7):
- ATG32 (mitophagy protein ATG32): involved in, IGI with FZO1 PMID:30298458
- LST8 (TOR complex subunit LST8): involved in, IMP PMID:11742997
- MKS1 (Mks1p): involved in, IPI with RTG2 PMID:14536080; IBA
- RTG1 (Rtg1p): involved in, IDA PMID:10848632; IDA PMID:7493987; IMP PMID:8422683
- RTG2 (Rtg2p): involved in, IMP PMID:7493987; IMP PMID:8422683
- RTG3 (Rtg3p): involved in, IDA PMID:10848632; IDA PMID:9032238
- TOR1 (phosphatidylinositol kinase-related protein kinase TOR1): involved in, IMP PMID:11997479

Complexes and other annotated entities (1):
- RTG transcription factor complex: involved in, IDA PMID:10848632

GO term: mitochondria-nucleus signaling pathway
The series of molecular signals that forms a pathway of communication from the mitochondria to the nucleus and initiates cellular changes in response to changes in mitochondrial function.
Identifier: GO:0031930
Synonyms: mitochondria-nucleus signal transduction; mitochondrial signaling pathway; mitochondrial signalling pathway; retrograde response
Parent terms: is a intracellular signal transduction
